vacterl association
Homo sapiens, Harmonizome dataset DISEASES Text-mining Gene-Disease Association Evidence Scores

A syndrome that is characterized by the presence of at least three of the following: vertebral defects, anal atresia, cardiac defects, tracheo-esophageal fistula, renal anomalies, and limb abnormalities. (Human Disease Ontology, DOID_14679)

Set type: disease
Association: gene-disease associations from automated text-mining of biomedical literature
Measurement: association by text-mining

Genes (57):
TEF, SHH, MTHFSD, TADA2A, SPATA17, HOXA3, HOXC4, HOXD3, HOXB3, PARP10, IFT172, HOXD13, PTF1A, FOXF1, SALL1, HOXA5, TRAP1, GPR35, LPP, GLI2, FOXL1, PCSK5, ZIC3, HOXB5, EFNB2,
GLI1, GLI3, HMGCL, AATF, ZC3H12D, LIG3, PLEC, EPHB3, UPK3A, FOXC2, SHOX, FGF10, EPHB2, CHD7, FGF8, CAPN10, PAFAH1B1, IHH, FGF19, KLF10, FANCA, HNF1B, MECOM, FANCD2, PAX6,
GLS2, HMGA2, TNFRSF1B, PTEN, GSK3B, PRRC2A, SRY
